# long-chain fatty aldehyde oxidative decarbonylase activity

Organism: Drosophila melanogaster
Source: Gene Ontology annotations
Aspect: molecular function
Evidence codes: IDA direct assay; IEA electronic annotation; IMP mutant phenotype

Catalysis of the reaction: reduced [NADPH-hemoprotein reductase] + O2 + a long-chain fatty aldehyde = oxidized [NADPH-hemoprotein reductase] + CO2 + H2O + H+ + a long-chain alkane.

Genes annotated directly (2):
- Cyp4g1 (Cytochrome P450 4g1): enables, IMP PMID:22927409; IEA
- Cyp4g15 (Cytochrome P450 4g15): enables, IDA PMID:38008364; IEA

Identifier: GO:0160238
Parent terms: is a carbon-carbon lyase activity
